Organism: Caenorhabditis elegans
Source: WormEnrichr library GO Biological Process GeneRIF Predicted zscore
Set type: genes predicted for the term from their co-expression with genes already linked to it

Genes (200):
phf-10 Y39G10AR.9 acs-13 F13B12.6 cpar-1 spig-12 cdk-2 C06A1.4 W06B4.1 wago-1 igcm-4 par-3 gldi-5 gyg-2 H04D03.2 meg-1 egg-2 rcor-1 gtf-2H3 sqv-5 sam-4 cgh-1 R04D3.3 zwl-1 ani-1
fsn-1 tric-1B.2 F33E2.5 oma-2 C32D5.10 brc-1 sup-17 cpg-1 C50E3.5 gras-1 mina-1 hcp-1 usp-48 znf-236 ntl-9 egg-3 gsox-1 F55A11.7 cbpl-1 pigm-1 tpxl-1 apr-1 npp-7 mcm-2 scc-3
dgtr-1 puf-11 mrp-4 Y17G9B.2 gla-3 cye-1 rsa-2 wrm-1 F12F6.1 rskn-1 F28F8.9 nefr-1 cyk-4 puf-3 tbc-20 ima-2 F12A10.8 orc-4 nemp-1 apx-1 gln-5 puf-5 memi-3 W05F2.3 C27D9.1
egg-1 srgp-1 chin-1 ced-2 tim-1 cdl-1 cdt-2 vab-1 zipt-11 top-2 lotr-1 tdpt-1 zyg-11 mex-5 pig-1 tag-266 psf-3 icp-1 elli-1 mex-1 C50B6.3 spd-1 hat-1 tam-1 egg-4
F54D11.3 picc-1 ifet-1 rbm-26 lsy-22 sel-5 pup-2 fbxb-77 nos-1 xnd-1 hrde-1 Y73B3A.1 dnsn-1 abi-1 cdc-14 orc-1 scc-1 wdr-5.3 Y56A3A.16 hmg-1.2 unc-71 xpa-1 F19B10.5 cpg-2 spn-4
gld-1 blos-9 gfat-2 Y65A5A.2 marc-3 rnp-8 meg-2 plk-1 tres-1 grld-1 ing-3 glp-1 dscc-1 hpr-17 Y42H9AR.4 tdc-1 cey-2 M01F1.8 puf-10 htz-1 T01C3.3 num-1 egg-6 lat-1 sto-1
C16C10.1 memi-1 F31F6.1 ceh-45 samp-1 set-14 oops-1 rpb-3 C50F2.2 lem-4 ent-5 Y4C6B.1 D1044.6 M01E11.1 ztf-20 sgo-1 Y50D4C.6 W04A8.6 chk-1 swsn-7 deps-1 cyp-31A2 Y57A10A.31 dog-1 C33A11.2
unc-59 rme-2 pqn-59 K09E3.7 W04H10.5 ced-9 memi-2 puf-6 gfat-1 F33E11.3 haps-1 hpl-2 zipt-7.1 lin-54 wee-1.3 pola-1 ulp-2 fbxc-40 kin-4 cbd-1 R04E5.9 mys-2 F40F8.11 T19B4.5 T24D1.3

Set: positive regulation of programmed cell death (GO:0043068)
